Organism: Homo sapiens
Source: Enrichr library Achilles fitness
Set type: genes whose shRNA knockdown changes the fitness of a cancer cell line more than in other lines
Resource: http://www.broadinstitute.org/achilles

Fitness increased (267):
ABCB7, ACTB, ACTL6A, ACVR2B, ADGRE3, AGPAT3, AKAP3, AKAP8, ALDH1B1, ANK1, APBB1, APOO, ARCN1, ARHGAP15, BACH1, BARHL1, BCAS2, BCCIP, BHMT2, BIRC2, BRD4, CABP1, CACNA2D4, CALN1, CAND1,
CAP1, CARM1, CBR3, CCL25, CCT5, CDA, CDC40, CENPU, CFLAR, CHRNB1, CISH, CNGA3, CNTRL, COPS2, COX4I1, CPE, CPN1, CSF2RA, CWC22, CXCL2, CYBA, CYP17A1, CYP3A4, CYP51A1, DDAH1,
DDX18, DDX21, DDX46, DEFB4A, DEFB4B, DEGS1, DGKQ, DHX16, DHX37, DIAPH2, DLST, DNAH5, DNASE2B, DYNLL1, EBNA1BP2, EEF1A1, EFNA2, EFTUD2, EIF2B3, EIF2B4, EIF2S2, EIF3F, EPX, ESM1, FDPSP2,
FGF17, FIP1L1, FKBP9P1, GFPT2, GMDS, GPN3, GPR143, GPR155, GTPBP4, GUCY1B2, GYS1, HCFC2, HMGB1, HMGXB4, HNF4G, HNRNPK, HS6ST1, HSDL2, HUWE1, IFNA21, IGF1R, IKZF4, ILF3, IMPG2, INSM2,
INTS4, INTS4P1, IQGAP1, IRF4, ISY1, ISY1-RAB43, ITGA9, ITGB1, KAT6A, KCNJ15, KCTD10, KCTD3, KIR3DX1, KLF10, KMT2A, KRT4, LANCL2, LGR6, LRP6, LSM3, LSM6, LSM7, LZIC, MAX, MDM2,
MECP2, MED14, MEN1, MGAT3, MICU1, MLKL, MMP28, MRPL38, MYBBP1A, MYL12A, NCBP1, NCBP2, NDUFB7, NEDD8, NFKBIA, NR4A3, NRF1, NUAK1, NUCKS1, NUP160, NUP205, NUP93, OIP5, OR52L1, OR6B3,
OTUD7A, PAFAH1B1, PAQR3, PAQR5, PAQR6, PARP10, PCBP1, PCDHA4, PCDHB4, PDE7A, PDE7B, PEX5, PLPP1, PLPPR2, PLSCR4, PMPCB, PNPT1, POLA1, POLE, POLR2I, POLR3G, PPP4C, PRKAB2, PRKAR2A, PRKDC,
PRPF18, PRPF3, PRPF38B, PSMA2, PSMC4, PSMD9, PSTPIP2, PTPN11, RAB17, RARS1, RBM10, RBM17, RBM22, RBM39, RFC4, RGS1, RNF138, RNPS1, RPH3A, RPL23A, RPL32, RPL5, RPL6, RPS25, RPS4X,
RTRAF, RUVBL1, S100A4, SBNO1, SDHC, SEC13, SENP8, SF3A1, SF3A2, SF3B4, SFPQ, SGIP1, SKA2, SLC12A2, SLC18B1, SLC26A6, SLC2A5, SLC5A3, SLC6A20, SLC71A2, SMC1A, SMPDL3B, SMU1, SNHG29, SNRPA1,
SNRPC, SNRPD2, SNRPE, SNRPG, SNU13, SRSF7, SSB, SSRP1, STAT6, STX4, SUPT5H, SUPT6H, SYTL2, TAOK1, TFB2M, TFRC, TM9SF3, TMEM209, TMEM9, TOMM40, TRIM13, TRRAP, TXNDC17, U2AF1, UBE2J1,
UQCRC2, USPL1, UTP4, VCP, WFDC10B, WNT10B, XIAP, XYLT2, YME1L1, ZKSCAN1, ZKSCAN4, ZNF222, ZNF573, ZNF585A, ZNF623, ZNF780B, ZSCAN26

Fitness decreased (122):
A2ML1 ABCC5 ACOX3 ACSM1 ADAMTS13 ADH1B ALDH9A1 ALG1L1P ANXA8 ANXA8L1 AP4S1 ARF4 AXL B3GNT5 B4GALNT4 BCL7C CALML5 CAMK1D CAPS2 CCR10 CD4 CDK2 CDO1 CDX4 CHEK2
CHRNB2 CHST12 CPAP CPB2 CRELD1 CSF1 CTNNB1 CYP2B6 DBH DDB2 E2F3 EPHA8 ERVFRD-1 ETV7 FBH1 FERMT1 FGD1 FNDC3B FOXO3 FOXO3B G2E3 GAL GPR141 GRM5 GUCY2F
HOXC8 HTR1E IFT54 IL12A INMT INPP5A INPP5D JOSD1 KCNJ8 KCNK4 KDR KIF13B KRT5 LRFN1 MAP3K13 MAST4 MPL MUC7 MYBL1 NECTIN4 NMRAL1 NRDC NUDT6 OR3A1 ORM2
PAK2 PARP6 PDSS1 PHF1 PMS2 PPRC1 PRDM11 PREX1 PRKY PSMF1 RAB5B RARA RHOT2 RIPK1 RNF168 RP1 SGPP2 SHOX SIRPA SLC10A6 SLC12A5 SLC25A13 SLC30A8 STX19 SULT1C4
SULT4A1 SYNRG TCF20 TEAD1 THRB TMED6 TPM2 TPTE TRPM4 TULP3 UBC UHRF2 UMODL1 ZBTB26 ZBTB45 ZNF358 ZNF443 ZNF610 ZNF737 ZNF79 ZNF799 ZZEF1

Gene set: OV7-ovary
